Organism: Homo sapiens
Source: ChEA3 tissue library, lung
Content: genes co-expressed with the factor in samples of this tissue

Co-expressed genes (300):
USP5, TRMT61A, ASPHD1, VARS1, EIF5A, GAPDH, KLF16, HSF1, PFDN6, KREMEN2, HNRNPAB, EPOP, TRAP1, TMEM278, UPK2, REXO4, CLUH, ALYREF, ERI3, CTPS1, NOC2L, CTU2, QSOX2, UBE2S, ZNF282,
KIFC1, RAD54L, ABTB2, CTXN1, ZNF628, ZNF865, ZMYND19, IGFBP3, CPTP, U2AF2, PABPC4, PANX2, MRPL12, NPAS1, PTGES, C1orf122, PTBP1, SLC25A10, MYBBP1A, NDOR1, DNAJC11, SOX12, UBALD1, CDC20, FSCN1,
AJM1, GBX2, SNRPA, HGS, RNF224, BYSL, CCDC137, PKMYT1, ATAD3A, WDR46, PELP1, ALPP, BCL2L12, PRDM13, RAVER1, REEP4, TARBP2, TEDC2, TFAP2A, MLF2, TRAF7, NOP2, CDCA8, EIF3B, AKT1S1,
PLK1, MCIDAS, ZNF653, ADRM1, NMT1, CITED4, WNT7B, TWNK, DPH2, DHX37, RANGAP1, RPUSD1, CDCA3, CCT4, NPM3, NSUN2, AMOTL2, PYCR3, CHPF, SLC5A6, ZNF787, SMPD4, STRAP, PLEKHN1, CHERP,
MGAT4B, KLK5, NPLOC4, DCAF15, GTF2H4, ZNF598, INCENP, SF3A2, SMG5, SCAF1, THOP1, KIF2C, RRP9, FBXL19, BRME1, TRAIP, CCDC86, ADRA2C, ZNF768, HROB, FAM131C, PTGES2, PUS1, DDX31, DDX54,
SLC16A1, SHC1, TBL3, DBNDD1, CCDC71, HOXA11, BUB1, ENDOG, MYBL2, UTP14A, NCAPG2, SNRNP200, FANCG, ZNF488, MMP17, PDF, DOHH, POC1A, PPAN, SRSF9, MYPN, NOC4L, CHTF18, MRGBP, PRMT1,
CDC6, TAF6, POLD1, RABL6, SACK1D, KRT8P12, MLST8, FBXL6, BCAN, PWP2, MICALL1, NCDN, RAB35, UBE2T, PPP1R14B, CDC45, SIRT6, NCAPH, UFSP1, DDX27, ECI1, ARFGAP1, HJURP, SF3B4, SIX5,
ORC1, SLC6A9, BORCS8-MEF2B, B4GALNT1, RPS21, HPDL, RRS1, PCNX3, FASTK, YKT6, UBE3C, ISYNA1, SND1, PRPF19, SMIM45, CARM1, WDR4, TMEM250, PRRC2A, RCC1, EMD, NCAPD2, C8orf82, CLPTM1, ISOC2,
AURKB, ABCF1, FANCA, TBX20, MARS1, DUS1L, VAX2, FOXL2, TROAP, TMEM238, GSS, CDCA5, DDN, CIP2A, MECR, GPC1, ZFPM1, MAN1B1, ZNF444P1, BCAR3, AP1S1, CKS1B, TPRN, TMEM201, AHCY,
PAK4, RRM2, CDCA2, MYPOP, CDT1, ZBTB12, ELAC2, PES1, LRPPRC, NELFB, EBNA1BP2, ENTREP3, TEAD4, TYMS, FIZ1, PGAM5, RPP25, ACAD9, PFKP, TNFRSF21, TIMM44, ISL2, RIPPLY2, IRAK1, DVL2,
GJD3, TOMM40, LRRC42, IPPK, RNF126, REPIN1, ZNF205, CERS1, AFG3L2, DCLK2, KAZALD1, MCM7, FASTKD4, TMEM259, PIK3R2, HDGF, RP11-22B23.1, TPD52L2, NGF, FOXM1, SPINDOC, TFG, SGTA, ADCK5, SEZ6L2,
SCRIB, OSR2, ENTR1, PIEZO1, TPX2, CTB-60B18.23, TMEM198, MAP3K14, CDKN2A, CACTIN, GIPC1, PTDSS2, TMEM184B, HNRNPM, ACTN4, IER5L, ECEL1P1, WDR62, CPSF4, BRAT1, FKBP4, ARMC6, TUBB4B, CTB-60B18.22, RAD51AP1

Transcription factor: NKX6-1 (NK6 homeobox 1)
